decreased rate of spore germination
Schizosaccharomyces pombe, PomBase single-locus phenotype annotations

A cellular process phenotype in which the rate, or speed, of spore germination is decreased.

Identifier: FYPO:0000582
Synonyms: reduced rate of spore germination
Parent terms: is a abnormal spore germination

Genes whose perturbation gives this phenotype (9):
- cyr1 (adenylate cyclase): cyr1delta (deletion, microscopy) PMID:38889144
- git1 (C2 domain protein Git1): git1delta (deletion, cell growth assay) PMID:16489217
- git3 (G-protein-coupled receptor Git3): git3delta (deletion, microscopy) PMID:38889144; git3delta (deletion, cell growth assay) PMID:11014802
- gpa2 (heterotrimeric G protein alpha-2 subunit Gpa2): gpa2delta (deletion, microscopy) PMID:38889144
- hht1 (histone H3 h3.1): hht1+ (wild_type, Not assayed or wild type, microscopy) PMID:32152323; hht1delta (deletion, microscopy) PMID:32152323
- hht2 (histone H3 h3.2): hht2delta (deletion, microscopy) PMID:32152323
- ntp1 (alpha,alpha-trehalase Ntp1): ntp1delta (deletion, microscopy) PMID:38889144
- pka1 (cAMP-dependent protein kinase catalytic subunit Pka1): pka1delta (deletion, microscopy) PMID:38889144; pka1delta (deletion, cell growth assay) PMID:11014802
- sec31 (COPII-coated vesicle-associated protein Sec31): sec31delta (deletion, microscopy) PMID:11839792
